Transcription factor: PITX2 (paired like homeodomain 2)
Species: Homo sapiens
Database: ChEA3 tissue library, cervix
Content: genes co-expressed with the factor in samples of this tissue

Co-expressed genes (300):
SSTR1, TBX15, SLCO1B1, NKX3-2, LHX9, COL4A3, SLC38A5, COL4A4, SNX12, PANX2, RP11-666O2.4, IGFL1P1, PDE2A, SLC9A2, AKR1C3, RP11-434D2.10, TSPAN3, CHST8, C5orf46, KLHL1, RP11-545J16.1, HMX2, RP11-242D8.2, TSSK5P, HSPA8P4,
AKR1C2, SPINK6, FOXO4, HTR2C, CH17-8C20.4, SLC1A1, ONECUT2, RP11-599J14.2, COX4I1P2, AC087350.1, RP11-1267H10.2, EN1, GGT4P, SCARA3, IRAK1, POU3F2, FTH1, CDKN2C, HS6ST3, TRIM74, HNRNPUL2-BSCL2, DPY19L2P4, HMX3, ALDH3A1, CTD-2318O12.1,
RP1-85D24.3, ALDOA, TRIM16L, TBC1D3C, LHX2, RP11-393K19.1, DPY19L2P5, RP11-551L14.7, RP11-27I1.6, SCT, ZNF503, ARMCX2, IGSF10, PLA2G4A, B4GALNT1, GOLPH3, LRRC61, FAM133A, NT5DC2, NQO1, PROC, DAP, PKM, RP11-341D18.5, LDOC1,
EMC10, FN3KRP, GRB10, TMEM97, MSN, CTD-2514C3.1, ZNF865, F8A3, ABCC3, RP11-730B22.1, UBE2FP1, SQSTM1, RP11-443P15.2, PGRMC2, PLAGL1, TUB, FLOT2, CDIPT, FAM13C, PLP2, RP11-599B13.6, FGFBP3, CTD-2138O14.1, COL4A6, KIAA2013,
LRP11, RTF1, RP11-22B23.2, ANXA10, TKT, ESPNL, COL5A1, CTC-295J13.3, SCX, ZSWIM5, H2AB3, CHCHD3, AC005154.8, RP11-403I13.10, RP11-561C5.4, RP11-927P21.7, ASF1B, ATG9A, TUSC1, ABL1, CCDC34, CNR1, NELL2, SPINK13, PLOD1,
IKBKGP1, RHOA, TMEM185A, NUS1P1, ENDOG, ALDH3A2, GPC1, LINGO2, AC234582.2, RP11-3B12.4, OXSR1, RP11-125O5.2, RP11-144O23.8, ADGRE5, PAGR1, PDX1, ZBTB12, RP11-242D8.3, EIF2AK1, KCNK1, NXPH2, RPS3, SLAIN1, PTX4, BMP6,
RP1-290F12.3, RP11-527L4.9, DPY19L1, TCF3, TMEM59L, RP11-187C18.3, JPH3, FRAS1, UBFD1, BTBD6, AC024162.2, CTBP2P6, ICMT, MMP23B, GRM8, SNX25P1, EVPLL, ROBO2, EEF2, RP11-736N17.9, GAPDH, NAT14, CTD-2228K2.1, ENTREP1, RHOD,
SMARCC1, LY6K, SCAMP3, MGMT, BCL7B, RNF5, GAREM1, ZDHHC9, SYDE1, STAC, EPHX1, MXD4, RP11-501C14.7, MMP17, EMP3, MFAP2, CRTC1, SLCO1B3, SMOC1, CRLF1, RNF208, CHRM3, NBPF4, RTL6, RNF40,
MEF2D, AC234582.1, FADS2, MACIR, ALKBH5, DCTPP1, KIAA0319, FHL3, RP11-415I12.2, AC073415.2, NELFB, WIPI2, GNMT, CACNA2D1, GPI, PCDHAC2, RP11-927P21.8, PRKACA, UBE2Z, ERGIC3, EDIL3, SLC27A3, CRIP3, ALX1, EIF3C,
ATXN10, SPDYE17, SLC9A3, KB-1027C11.4, NONO, F8A1, WASF2, AC004057.1, FTH1P19, MZT2B, SLC35D3, BX842568.4, RP4-657E11.10, ACLY, POLD2, CDCA7L, OSBP2, PIERCE2, AKR1C4, CERK, GARIN5A, KCNH5, ELK1, PFKP, RP11-572P18.1,
RTN3, CCDC185, RAC1, AC012314.1, AC012314.2, AC012314.3, AC012314.4, AC012314.5, AC012314.6, DLX5, PMF1, TXNDC11, PRKAR1B, PXMP2, RP11-229P13.27, TPGS2, INSM1, ACKR3, AC009963.3, ANKRD34A, UNG, THAP11, AC092384.1, RPL23AP42, ADGRF5P1,
ZNF672, GNG13, VEGFB, TGFB1I1, CHN1, IZUMO4, FOLR1, PRR9, SLC6A8, SIX2, ASB13, FECH, PIGT, MSLNL, AC068134.10, SPDYE20P, CDA, KDELR2, ISCA1P4, RPL29, IP6K1, RP11-686D22.10, NACC2, RP1-85D24.1, C6
